Organism: Sus scrofa
Source: Gene Ontology annotations
Aspect: biological process
Evidence codes: IBA biological aspect of ancestor; IEA electronic annotation; ISS sequence or structural similarity

Genes annotated directly (4):
- ALAS1 (aminolevulinate, delta-, synthase 1 pseudogene): involved in, IBA
- ALAS2 (5'-aminolevulinate synthase 2): involved in, IBA; IEA
- INHA (inhibin subunit alpha): involved in, ISS; IEA
- INHBA (inhibin subunit beta A): involved in, ISS; IEA

GO term: hemoglobin biosynthetic process
The chemical reactions and pathways resulting in the formation of hemoglobin, an oxygen carrying, conjugated protein containing four heme groups and globin.
Identifier: GO:0042541
Synonyms: haemoglobin biosynthesis; haemoglobin biosynthetic process; hemoglobin anabolism; hemoglobin biosynthesis; hemoglobin formation; hemoglobin synthesis
Parent terms: is a macromolecule biosynthetic process; is a hemoglobin metabolic process
